GO term: regulation of lung blood pressure
Species: Macaca mulatta
Database: Gene Ontology annotations
Description: The process that modulates the force with which blood travels through the lungs. The process is controlled by a balance of processes that increase pressure and decrease pressure.
Identifier: GO:0014916
Synonyms: regulation of pulmonary blood pressure
Parent terms: is a regulation of blood pressure
Aspect: biological process
Evidence codes: IEA electronic annotation

Genes annotated directly (1):
- BMPR2 (bone morphogenetic protein receptor type 2): involved in, IEA
